integral component of mitochondrial inner membrane (GO:0031305)
Caenorhabditis elegans, WormEnrichr library Coexpression Predicted GO Cellular Component 2018

Set type: genes predicted for the term from their co-expression with genes already linked to it

Genes (192):
acdh-4 acdh-8 alg-3 alg-4 ant-1.4 asg-1 atp-5 B0207.7 B0218.5 B0524.2 bckd-1B best-11 best-12 best-6 C02G6.2 C05C12.1 C06A8.6 C08F8.6 C09D4.3 C10G11.8 C14A4.13 C14B9.10 C16A3.5 C24D10.6 C27D6.11
C27D8.1 C28A5.6 C28F5.4 C34B2.3 C34C12.8 C49C8.1 C50F4.10 C50H2.7 C55B7.10 C56A3.8 cchl-1 cdc-25.4 coq-5 cox-6A cpb-2 cri-3 cyc-2.2 cyn-1 D2024.1 D2045.5 daf-31 djr-1.1 eif-6 elo-8 exl-1
F21F3.2 F23C8.8 F25F2.1 F26A1.3 F26A1.4 F32B4.2 F33D11.7 F35C11.3 F36H12.9 F37F2.2 F38E1.3 F41G3.5 F45G2.9 F53C3.1 F54A3.5 F59A6.4 fer-1 fis-1 fog-3 frk-1 gskl-2 gsp-3 gsp-4 H05L14.1 har-1
his-70 hpo-18 htas-1 ife-1 K06H7.8 K07A3.3 K09E4.1 K11C4.1 kin-35 klp-17 lpd-5 lsm-6 M05D6.1 M7.7 mai-2 mev-1 moma-1 mrpl-10 mrpl-13 mrpl-17 mrpl-21 mrpl-32 mrpl-47 mrpl-55 mrps-12
mrps-14 mrps-16 mrps-18.C mrps-18A mrps-2 mrps-23 mrps-24 msd-1 msd-2 msd-4 mtss-1 natb-1 ndab-1 ndua-12 ndua-2 ndua-5 ndua-7 ndub-3 nduf-5 nduf-6 ndus-8 nduv-2 nuo-6 obr-2 paf-1
pas-1 pas-6 pbs-3 pbs-4 pck-3 phb-2 psme-3 ptp-5.1 R10D12.10 R119.3 R13H9.6 rab-6.1 romo-1 sdhd-1 smz-1 smz-2 sod-1 sod-2 spch-1 spch-2 spch-3 spe-11 spe-4 spe-41 spe-44
spe-55 spe-6 sucl-2 T05A7.6 T05C12.1 T09A5.5 T11F8.4 T13F2.2 T15B12.2 T19D12.5 T27E9.2 tag-191 tag-344 tin-10 tomm-20 tsp-19 ttbk-2.1 ttbk-2.2 ttbk-8.1 ttbk-8.2 W02B12.12 W03A5.1 W03G9.5 W06F12.3 Y106G6E.1
Y22D7AL.10 Y38H8A.4 Y39B6A.34 Y39G8C.2 Y44A6D.5 Y54E5A.5 Y57E12AL.6 Y69F12A.1 Y73B6A.1 ZC581.2 ZK354.2 ZK354.6 ZK507.1 ZK507.3 ZK666.8 ZK945.8 ZK970.8
